G protein-coupled receptor activity (GO:0004930)
Homo sapiens, miEAA, GO Annotations indirect mature

microRNAs (1215):
hsa-miR-590-3p, hsa-miR-548a-5p, hsa-miR-151a-3p, hsa-miR-4680-5p, hsa-miR-891b, hsa-miR-4253, hsa-miR-6879-3p, hsa-miR-4733-3p, hsa-miR-5690, hsa-miR-4650-3p, hsa-miR-3173-3p, hsa-miR-6516-5p, hsa-miR-4470, hsa-miR-1269a, hsa-miR-6840-3p, hsa-miR-30d-5p, hsa-miR-6807-5p, hsa-miR-2114-5p, hsa-miR-5739, hsa-miR-29a-5p, hsa-miR-4307, hsa-miR-5089-5p, hsa-miR-301b-3p, hsa-miR-6729-3p, hsa-miR-548az-5p,
hsa-miR-337-3p, hsa-miR-1306-5p, hsa-miR-6727-3p, hsa-miR-144-3p, hsa-miR-548bb-5p, hsa-miR-6875-5p, hsa-miR-520f-3p, hsa-miR-513a-5p, hsa-miR-6804-3p, hsa-miR-4505, hsa-miR-4696, hsa-miR-548aj-3p, hsa-miR-501-5p, hsa-miR-3150a-3p, hsa-miR-548s, hsa-miR-645, hsa-miR-4635, hsa-miR-30c-2-3p, hsa-miR-6504-3p, hsa-miR-203a-3p, hsa-miR-330-3p, hsa-miR-4754, hsa-miR-3663-5p, hsa-miR-616-5p, hsa-miR-204-5p,
hsa-miR-663a, hsa-miR-7157-5p, hsa-miR-3646, hsa-miR-6779-5p, hsa-miR-634, hsa-miR-6781-5p, hsa-miR-548bb-3p, hsa-miR-548e-5p, hsa-miR-4789-5p, hsa-miR-520c-3p, hsa-miR-103a-3p, hsa-miR-4498, hsa-miR-8073, hsa-miR-506-5p, hsa-miR-199a-5p, hsa-miR-6089, hsa-miR-4466, hsa-miR-4735-3p, hsa-miR-4486, hsa-miR-8078, hsa-miR-548aw, hsa-miR-411-5p, hsa-miR-6797-5p, hsa-miR-4513, hsa-miR-26b-5p,
hsa-miR-4803, hsa-miR-122-5p, hsa-miR-4428, hsa-miR-3672, hsa-miR-4465, hsa-miR-1250-3p, hsa-miR-432-3p, hsa-miR-548ae-5p, hsa-miR-7851-3p, hsa-miR-1253, hsa-miR-3620-5p, hsa-miR-3655, hsa-miR-383-3p, hsa-miR-4300, hsa-miR-2276-3p, hsa-miR-630, hsa-miR-6873-3p, hsa-miR-2355-5p, hsa-miR-6755-5p, hsa-miR-6845-3p, hsa-miR-6786-3p, hsa-miR-6892-3p, hsa-miR-1260b, hsa-miR-6788-3p, hsa-miR-1262,
hsa-miR-6875-3p, hsa-miR-365a-5p, hsa-miR-375-3p, hsa-miR-3913-5p, hsa-miR-2276-5p, hsa-miR-130b-3p, hsa-miR-335-3p, hsa-miR-4724-5p, hsa-miR-3941, hsa-miR-195-3p, hsa-miR-607, hsa-miR-5007-5p, hsa-miR-6764-5p, hsa-miR-135b-5p, hsa-miR-6827-3p, hsa-miR-580-3p, hsa-miR-2110, hsa-miR-5000-5p, hsa-miR-6783-5p, hsa-miR-196a-5p, hsa-miR-4743-3p, hsa-miR-212-5p, hsa-miR-19a-5p, hsa-miR-4659b-3p, hsa-miR-1323,
hsa-miR-122b-5p, hsa-miR-3126-5p, hsa-miR-301a-3p, hsa-miR-8066, hsa-miR-142-5p, hsa-miR-5010-3p, hsa-miR-103a-2-5p, hsa-miR-1298-5p, hsa-miR-6743-5p, hsa-miR-548j-3p, hsa-miR-381-3p, hsa-miR-654-5p, hsa-miR-548ap-3p, hsa-let-7f-5p, hsa-miR-4763-3p, hsa-miR-1264, hsa-miR-4745-5p, hsa-miR-4695-5p, hsa-miR-3652, hsa-miR-564, hsa-miR-1266-5p, hsa-miR-629-3p, hsa-miR-4251, hsa-miR-620, hsa-miR-149-3p,
hsa-miR-1225-3p, hsa-miR-410-5p, hsa-miR-6885-5p, hsa-miR-224-3p, hsa-miR-6749-3p, hsa-miR-504-3p, hsa-miR-302d-3p, hsa-miR-6812-3p, hsa-miR-4722-5p, hsa-miR-4293, hsa-miR-6086, hsa-miR-6756-3p, hsa-miR-10b-5p, hsa-miR-27b-3p, hsa-miR-19b-1-5p, hsa-miR-6760-3p, hsa-miR-875-3p, hsa-miR-1236-5p, hsa-miR-6823-5p, hsa-miR-3156-3p, hsa-miR-3142, hsa-miR-4434, hsa-miR-6860, hsa-miR-331-3p, hsa-miR-4641,
hsa-miR-208a-5p, hsa-miR-548au-3p, hsa-miR-4689, hsa-miR-6128, hsa-miR-508-3p, hsa-miR-487b-3p, hsa-miR-3913-3p, hsa-miR-548ae-3p, hsa-miR-6720-3p, hsa-miR-208b-5p, hsa-miR-4685-5p, hsa-miR-466, hsa-miR-3183, hsa-miR-4688, hsa-miR-4488, hsa-miR-571, hsa-miR-153-5p, hsa-miR-4435, hsa-miR-6813-3p, hsa-miR-6856-5p, hsa-miR-30e-3p, hsa-miR-377-3p, hsa-miR-3187-3p, hsa-miR-6868-3p, hsa-miR-4427,
hsa-miR-134-5p, hsa-miR-6818-3p, hsa-miR-6736-3p, hsa-miR-520a-3p, hsa-miR-7-5p, hsa-miR-570-3p, hsa-miR-1273h-5p, hsa-miR-4474-3p, hsa-miR-6766-3p, hsa-miR-323b-5p, hsa-miR-125b-1-3p, hsa-miR-371a-3p, hsa-miR-5010-5p, hsa-miR-2054, hsa-miR-30d-3p, hsa-miR-3667-5p, hsa-miR-140-3p, hsa-miR-6855-5p, hsa-miR-6773-3p, hsa-miR-205-3p, hsa-miR-194-3p, hsa-miR-1256, hsa-miR-877-3p, hsa-miR-548ah-5p, hsa-miR-6768-5p,
hsa-miR-660-3p, hsa-miR-6854-5p, hsa-miR-485-5p, hsa-miR-4672, hsa-miR-1914-5p, hsa-miR-448, hsa-miR-371b-3p, hsa-miR-4423-5p, hsa-miR-764, hsa-miR-4668-3p, hsa-miR-526b-5p, hsa-miR-4673, hsa-miR-497-5p, hsa-miR-1277-5p, hsa-miR-6802-3p, hsa-miR-22-3p, hsa-miR-579-3p, hsa-miR-519a-3p, hsa-miR-544b, hsa-miR-224-5p, hsa-miR-98-5p, hsa-miR-384, hsa-miR-6833-3p, hsa-miR-6127, hsa-miR-6747-3p,
hsa-let-7a-5p, hsa-miR-4691-5p, hsa-miR-155-5p, hsa-miR-522-3p, hsa-miR-6758-3p, hsa-miR-221-5p, hsa-miR-4781-3p, hsa-miR-34a-5p, hsa-miR-30e-5p, hsa-miR-4723-3p, hsa-miR-6790-3p, hsa-miR-603, hsa-miR-548n, hsa-miR-3689c, hsa-miR-7160-5p, hsa-miR-885-3p, hsa-miR-1205, hsa-miR-3714, hsa-miR-193b-5p, hsa-miR-151a-5p, hsa-miR-3074-5p, hsa-miR-510-3p, hsa-miR-2392, hsa-miR-3679-3p, hsa-miR-361-5p,
hsa-miR-382-5p, hsa-miR-526b-3p, hsa-miR-4475, hsa-miR-6780a-5p, hsa-miR-520b-3p, hsa-miR-6881-3p, hsa-miR-6739-3p, hsa-miR-6758-5p, hsa-miR-6130, hsa-miR-4458, hsa-miR-4683, hsa-miR-3926, hsa-miR-759, hsa-miR-4445-5p, hsa-miR-670-3p, hsa-miR-488-5p, hsa-miR-4796-3p, hsa-miR-6715b-5p, hsa-miR-5591-5p, hsa-miR-4524b-5p, hsa-miR-9-5p, hsa-miR-326, hsa-miR-4529-3p, hsa-miR-373-3p, hsa-miR-146a-3p,
hsa-miR-541-3p, hsa-miR-4280, hsa-miR-18b-5p, hsa-miR-3185, hsa-miR-4772-3p, hsa-miR-548ak, hsa-miR-514a-5p, hsa-miR-4645-5p, hsa-miR-4675, hsa-miR-3975, hsa-miR-3125, hsa-miR-6500-3p, hsa-miR-4656, hsa-miR-8052, hsa-miR-6891-5p, hsa-miR-128-3p, hsa-miR-3197, hsa-miR-4502, hsa-miR-4784, hsa-miR-455-3p, hsa-miR-515-5p, hsa-miR-3181, hsa-miR-548am-5p, hsa-miR-4463, hsa-miR-711,
hsa-miR-4786-5p, hsa-miR-5590-5p, hsa-miR-3133, hsa-miR-4467, hsa-miR-7111-3p, hsa-miR-4520-2-3p, hsa-miR-6760-5p, hsa-miR-532-5p, hsa-miR-548aq-5p, hsa-miR-130b-5p, hsa-miR-548d-3p, hsa-miR-4433a-3p, hsa-miR-324-3p, hsa-miR-646, hsa-miR-505-5p, hsa-miR-484, hsa-miR-744-3p, hsa-miR-766-5p, hsa-miR-6785-5p, hsa-miR-7106-5p, hsa-miR-302f, hsa-miR-4781-5p, hsa-miR-548c-3p, hsa-miR-20b-5p, hsa-miR-373-5p,
hsa-miR-4712-3p, hsa-miR-6845-5p, hsa-miR-3940-3p, hsa-miR-6829-5p, hsa-let-7e-5p, hsa-miR-1260a, hsa-miR-3198, hsa-miR-382-3p, hsa-miR-3681-3p, hsa-miR-8058, hsa-miR-4290, hsa-miR-519e-3p, hsa-miR-769-5p, hsa-miR-6794-3p, hsa-miR-4765, hsa-miR-6771-3p, hsa-miR-623, hsa-miR-202-3p, hsa-miR-6843-3p, hsa-miR-6736-5p, hsa-miR-662, hsa-miR-129-5p, hsa-miR-5695, hsa-miR-323a-3p, hsa-miR-551b-5p,
hsa-miR-3667-3p, hsa-miR-1910-3p, hsa-miR-4750-3p, hsa-miR-6890-3p, hsa-miR-132-3p, hsa-miR-561-5p, hsa-miR-4716-5p, hsa-miR-4700-5p, hsa-miR-4731-5p, hsa-miR-515-3p, hsa-miR-6858-5p, hsa-miR-548z, hsa-miR-126-3p, hsa-miR-483-3p, hsa-miR-4685-3p, hsa-miR-8485, hsa-miR-4763-5p, hsa-miR-3140-5p, hsa-miR-2117, hsa-miR-582-3p, hsa-miR-939-3p, hsa-miR-147b-3p, hsa-miR-4308, hsa-miR-7156-5p, hsa-miR-665,
hsa-miR-338-3p, hsa-miR-587, hsa-miR-92a-2-5p, hsa-miR-1233-3p, hsa-miR-4634, hsa-miR-320a-3p, hsa-miR-3127-3p, hsa-miR-499a-3p, hsa-miR-296-3p, hsa-miR-3692-5p, hsa-miR-4649-5p, hsa-miR-642a-5p, hsa-miR-4694-3p, hsa-miR-29a-3p, hsa-miR-511-5p, hsa-miR-148b-3p, hsa-miR-491-3p, hsa-miR-6780a-3p, hsa-miR-4693-3p, hsa-miR-371a-5p, hsa-miR-944, hsa-miR-8077, hsa-miR-548t-5p, hsa-miR-4739, hsa-miR-5584-5p,
hsa-miR-450a-1-3p, hsa-miR-4762-3p, hsa-miR-518a-5p, hsa-miR-500a-5p, hsa-miR-302a-5p, hsa-miR-4662a-5p, hsa-miR-324-5p, hsa-miR-4530, hsa-miR-4706, hsa-miR-512-3p, hsa-miR-562, hsa-let-7c-5p, hsa-miR-4742-5p, hsa-miR-33a-3p, hsa-miR-6894-5p, hsa-miR-4495, hsa-miR-30b-5p, hsa-miR-4432, hsa-miR-4761-3p, hsa-miR-6769b-3p, hsa-miR-302c-3p, hsa-miR-610, hsa-miR-6720-5p, hsa-miR-185-5p, hsa-miR-4500,
hsa-miR-6514-3p, hsa-miR-5698, hsa-miR-3127-5p, hsa-miR-6726-5p, hsa-miR-3175, hsa-miR-651-3p, hsa-miR-3200-3p, hsa-miR-3132, hsa-miR-151b, hsa-miR-3165, hsa-miR-4319, hsa-miR-6791-3p, hsa-miR-452-5p, hsa-miR-4722-3p, hsa-miR-548y, hsa-miR-520e-3p, hsa-miR-548t-3p, hsa-miR-3170, hsa-miR-3065-5p, hsa-miR-4687-3p, hsa-miR-4677-5p, hsa-miR-520d-3p, hsa-miR-6767-3p, hsa-miR-1-3p, hsa-miR-4719,
hsa-miR-92b-3p, hsa-miR-3179, hsa-miR-10a-3p, hsa-miR-431-5p, hsa-miR-4735-5p, hsa-miR-4487, hsa-miR-4709-5p, hsa-miR-6883-5p, hsa-miR-4454, hsa-miR-6732-3p, hsa-miR-125a-5p, hsa-miR-6769a-5p, hsa-miR-6862-5p, hsa-miR-6850-3p, hsa-miR-3664-3p, hsa-miR-4755-3p, hsa-miR-640, hsa-miR-624-5p, hsa-miR-5196-3p, hsa-miR-4747-5p, hsa-miR-4665-5p, hsa-miR-6871-5p, hsa-miR-4645-3p, hsa-miR-1202, hsa-miR-3689d,
hsa-miR-924, hsa-miR-3661, hsa-miR-516a-5p, hsa-miR-2116-5p, hsa-miR-378a-3p, hsa-miR-548m, hsa-miR-18a-5p, hsa-miR-449b-3p, hsa-miR-4284, hsa-miR-4713-5p, hsa-miR-3124-3p, hsa-miR-637, hsa-miR-3180-5p, hsa-miR-6830-5p, hsa-miR-4676-3p, hsa-miR-5588-3p, hsa-miR-4727-5p, hsa-miR-3154, hsa-miR-920, hsa-miR-5683, hsa-miR-433-3p, hsa-miR-5692a, hsa-miR-6770-5p, hsa-miR-21-5p, hsa-miR-8071,
hsa-miR-490-3p, hsa-miR-6721-5p, hsa-miR-1468-3p, hsa-miR-4496, hsa-miR-4443, hsa-miR-548ac, hsa-miR-8086, hsa-miR-586, hsa-miR-4518, hsa-miR-4746-3p, hsa-miR-887-5p, hsa-miR-3614-5p, hsa-miR-2682-3p, hsa-miR-874-3p, hsa-miR-631, hsa-miR-6514-5p, hsa-miR-3925-3p, hsa-miR-374b-3p, hsa-miR-619-5p, hsa-miR-5186, hsa-miR-625-5p, hsa-miR-7155-5p, hsa-miR-6513-5p, hsa-miR-6870-5p, hsa-miR-6786-5p,
hsa-miR-494-5p, hsa-miR-548ah-3p, hsa-miR-6888-5p, hsa-miR-1226-3p, hsa-miR-1915-3p, hsa-miR-5581-3p, hsa-miR-3918, hsa-miR-548ap-5p, hsa-miR-889-3p, hsa-miR-6805-5p, hsa-miR-1304-3p, hsa-miR-3194-5p, hsa-miR-6778-3p, hsa-miR-8089, hsa-miR-3121-3p, hsa-miR-6887-3p, hsa-miR-6776-5p, hsa-miR-6735-3p, hsa-miR-27a-3p, hsa-miR-4269, hsa-miR-20a-5p, hsa-miR-4297, hsa-miR-4490, hsa-miR-3192-3p, hsa-let-7c-3p,
hsa-miR-6742-3p, hsa-miR-2052, hsa-miR-3686, hsa-miR-4684-5p, hsa-miR-454-3p, hsa-miR-4273, hsa-miR-658, hsa-miR-6780b-5p, hsa-miR-33b-3p, hsa-miR-612, hsa-miR-3612, hsa-miR-3192-5p, hsa-miR-7152-5p, hsa-miR-6777-3p, hsa-miR-30a-3p, hsa-miR-892c-3p, hsa-miR-5001-3p, hsa-miR-128-2-5p, hsa-miR-6794-5p, hsa-miR-5088-3p, hsa-miR-8069, hsa-miR-519c-3p, hsa-miR-513c-5p, hsa-miR-3620-3p, hsa-miR-340-3p,
hsa-miR-6754-5p, hsa-miR-22-5p, hsa-miR-124-3p, hsa-miR-8083, hsa-miR-5011-3p, hsa-miR-6787-5p, hsa-miR-491-5p, hsa-miR-15b-5p, hsa-miR-6733-5p, hsa-miR-6515-3p, hsa-miR-3934-5p, hsa-miR-9-3p, hsa-miR-659-3p, hsa-miR-7850-5p, hsa-miR-4264, hsa-miR-4309, hsa-miR-6738-3p, hsa-miR-4524a-5p, hsa-miR-4444, hsa-miR-6778-5p, hsa-miR-675-5p, hsa-miR-6878-3p, hsa-miR-2467-3p, hsa-miR-520a-5p, hsa-miR-4710,
hsa-miR-545-5p, hsa-miR-16-2-3p, hsa-miR-744-5p, hsa-miR-449b-5p, hsa-miR-1208, hsa-miR-525-3p, hsa-miR-195-5p, hsa-miR-4643, hsa-miR-6817-3p, hsa-miR-6749-5p, hsa-miR-4317, hsa-miR-25-5p, hsa-miR-498-5p, hsa-miR-508-5p, hsa-miR-3177-3p, hsa-miR-106a-5p, hsa-miR-298, hsa-miR-6739-5p, hsa-miR-3155a, hsa-miR-4256, hsa-miR-4328, hsa-miR-3176, hsa-miR-580-5p, hsa-miR-627-3p, hsa-miR-1307-3p,
hsa-miR-1292-3p, hsa-miR-7703, hsa-miR-4649-3p, hsa-miR-4716-3p, hsa-miR-34b-3p, hsa-miR-6893-5p, hsa-miR-6810-3p, hsa-miR-7162-3p, hsa-miR-197-5p, hsa-miR-873-3p, hsa-miR-7977, hsa-miR-6734-3p, hsa-miR-181d-3p, hsa-let-7g-5p, hsa-miR-4740-5p, hsa-miR-3119, hsa-miR-17-5p, hsa-miR-4782-3p, hsa-miR-1247-3p, hsa-miR-3613-3p, hsa-miR-6716-5p, hsa-miR-548ay-5p, hsa-miR-548ad-5p, hsa-miR-4292, hsa-miR-101-3p,
hsa-miR-6715a-3p, hsa-miR-3195, hsa-miR-4524a-3p, hsa-miR-4691-3p, hsa-miR-4519, hsa-miR-31-5p, hsa-miR-186-3p, hsa-miR-7113-3p, hsa-miR-1207-5p, hsa-miR-361-3p, hsa-miR-139-5p, hsa-miR-211-5p, hsa-miR-449a, hsa-miR-1185-5p, hsa-miR-1285-3p, hsa-miR-6814-5p, hsa-miR-3199, hsa-miR-6729-5p, hsa-miR-4690-3p, hsa-miR-552-3p, hsa-miR-30c-5p, hsa-miR-4485-5p, hsa-miR-302e, hsa-miR-3613-5p, hsa-miR-6761-5p,
hsa-miR-6889-3p, hsa-miR-548i, hsa-miR-6849-3p, hsa-miR-655-3p, hsa-miR-376b-3p, hsa-miR-4793-3p, hsa-miR-223-5p, hsa-miR-30b-3p, hsa-miR-3945, hsa-miR-198, hsa-miR-4441, hsa-miR-4723-5p, hsa-miR-6801-3p, hsa-miR-8054, hsa-miR-6129, hsa-miR-15a-5p, hsa-miR-4663, hsa-miR-6851-5p, hsa-miR-548j-5p, hsa-miR-125b-2-3p, hsa-miR-6832-3p, hsa-miR-3159, hsa-miR-514b-5p, hsa-miR-1537-3p, hsa-miR-548l,
hsa-miR-633, hsa-miR-3689a-3p, hsa-miR-6895-5p, hsa-miR-1266-3p, hsa-miR-148a-3p, hsa-miR-548am-3p, hsa-miR-6791-5p, hsa-miR-2681-3p, hsa-miR-1227-3p, hsa-miR-486-5p, hsa-miR-6765-3p, hsa-miR-548p, hsa-miR-520g-3p, hsa-miR-99a-5p, hsa-miR-216a-3p, hsa-miR-1270, hsa-miR-520f-5p, hsa-miR-488-3p, hsa-miR-6762-5p, hsa-miR-34c-5p, hsa-miR-544a, hsa-miR-196a-3p, hsa-miR-5192, hsa-miR-4762-5p, hsa-miR-6846-3p,
hsa-miR-4753-3p, hsa-miR-3190-5p, hsa-miR-181a-5p, hsa-miR-6799-5p, hsa-miR-548d-5p, hsa-miR-1587, hsa-miR-6800-3p, hsa-miR-3134, hsa-miR-922, hsa-miR-4330, hsa-miR-548aq-3p, hsa-miR-940, hsa-miR-188-3p, hsa-miR-664b-3p, hsa-miR-494-3p, hsa-miR-1281, hsa-miR-5693, hsa-miR-3160-5p, hsa-miR-1233-5p, hsa-miR-4311, hsa-miR-4478, hsa-miR-1249-5p, hsa-miR-606, hsa-miR-584-3p, hsa-miR-4775,
hsa-miR-6134, hsa-miR-149-5p, hsa-miR-6501-3p, hsa-miR-527, hsa-miR-4753-5p, hsa-miR-450b-5p, hsa-miR-548ab, hsa-miR-3924, hsa-miR-7111-5p, hsa-miR-93-5p, hsa-let-7b-5p, hsa-miR-3920, hsa-miR-7704, hsa-miR-588, hsa-miR-3117-5p, hsa-miR-6795-3p, hsa-miR-4662a-3p, hsa-miR-512-5p, hsa-miR-2113, hsa-miR-4525, hsa-miR-2116-3p, hsa-miR-6838-5p, hsa-miR-4758-5p, hsa-miR-3130-3p, hsa-miR-550a-5p,
hsa-miR-3685, hsa-miR-1248, hsa-miR-548o-3p, hsa-miR-7110-3p, hsa-miR-1252-5p, hsa-miR-493-5p, hsa-miR-6715b-3p, hsa-miR-6793-3p, hsa-miR-363-3p, hsa-miR-133a-5p, hsa-miR-4638-5p, hsa-miR-3929, hsa-miR-6788-5p, hsa-miR-3148, hsa-miR-26b-3p, hsa-miR-19a-3p, hsa-miR-3927-5p, hsa-miR-3174, hsa-miR-4768-5p, hsa-miR-4294, hsa-miR-6769b-5p, hsa-miR-4767, hsa-miR-6756-5p, hsa-miR-892b, hsa-miR-4329,
hsa-miR-4481, hsa-miR-4425, hsa-miR-6872-3p, hsa-miR-6821-3p, hsa-miR-8063, hsa-miR-362-3p, hsa-miR-8080, hsa-miR-4695-3p, hsa-miR-423-3p, hsa-miR-4666a-5p, hsa-miR-1303, hsa-miR-19b-2-5p, hsa-miR-4535, hsa-miR-6873-5p, hsa-miR-5001-5p, hsa-miR-6809-3p, hsa-miR-3187-5p, hsa-miR-4271, hsa-miR-6884-5p, hsa-miR-6864-5p, hsa-miR-8060, hsa-miR-372-5p, hsa-miR-6805-3p, hsa-miR-6513-3p, hsa-miR-4252,
hsa-miR-25-3p, hsa-miR-548x-3p, hsa-miR-330-5p, hsa-miR-520h, hsa-miR-5586-3p, hsa-miR-3689b-3p, hsa-miR-6792-5p, hsa-miR-8085, hsa-miR-125a-3p, hsa-miR-302a-3p, hsa-miR-7515, hsa-miR-1238-3p, hsa-miR-5190, hsa-miR-6512-3p, hsa-miR-4779, hsa-miR-372-3p, hsa-miR-6818-5p, hsa-miR-377-5p, hsa-miR-3609, hsa-miR-146a-5p, hsa-miR-545-3p, hsa-miR-7154-3p, hsa-miR-6780b-3p, hsa-miR-548b-3p, hsa-miR-130a-3p,
hsa-miR-4725-3p, hsa-miR-205-5p, hsa-miR-4266, hsa-miR-664a-3p, hsa-miR-519d-5p, hsa-miR-519e-5p, hsa-miR-222-5p, hsa-miR-30a-5p, hsa-miR-146b-5p, hsa-miR-4738-5p, hsa-miR-3202, hsa-miR-6825-5p, hsa-miR-1911-3p, hsa-miR-6770-3p, hsa-miR-532-3p, hsa-miR-6878-5p, hsa-miR-367-5p, hsa-miR-1908-5p, hsa-miR-6502-3p, hsa-miR-5196-5p, hsa-miR-765, hsa-miR-4726-3p, hsa-miR-4667-5p, hsa-miR-302d-5p, hsa-miR-1287-3p,
hsa-miR-1911-5p, hsa-miR-1228-3p, hsa-miR-5581-5p, hsa-miR-1193, hsa-miR-3682-5p, hsa-miR-7-1-3p, hsa-miR-378g, hsa-miR-4786-3p, hsa-miR-106b-5p, hsa-miR-3665, hsa-miR-511-3p, hsa-miR-374c-5p, hsa-miR-3135b, hsa-miR-4516, hsa-miR-3679-5p, hsa-miR-190a-3p, hsa-miR-4524b-3p, hsa-miR-1306-3p, hsa-miR-5691, hsa-miR-148a-5p, hsa-miR-3157-3p, hsa-miR-552-5p, hsa-miR-4644, hsa-miR-4757-5p, hsa-miR-525-5p,
hsa-miR-340-5p, hsa-miR-5011-5p, hsa-miR-328-5p, hsa-miR-376a-3p, hsa-miR-5590-3p, hsa-miR-6895-3p, hsa-miR-1237-5p, hsa-miR-1913, hsa-miR-3675-3p, hsa-miR-513b-5p, hsa-miR-766-3p, hsa-miR-519d-3p, hsa-miR-4795-5p, hsa-miR-3160-3p, hsa-miR-574-5p, hsa-miR-30c-1-3p, hsa-miR-4295, hsa-miR-1295b-3p, hsa-miR-18a-3p, hsa-miR-338-5p, hsa-miR-152-3p, hsa-miR-3149, hsa-miR-219a-5p, hsa-miR-4287, hsa-miR-567,
hsa-miR-365b-5p, hsa-miR-1255b-5p, hsa-miR-6826-3p, hsa-miR-4480, hsa-miR-218-1-3p, hsa-miR-3147, hsa-miR-4768-3p, hsa-miR-4286, hsa-miR-4776-3p, hsa-miR-302b-5p, hsa-miR-548aa, hsa-miR-328-3p, hsa-miR-339-5p, hsa-miR-1229-3p, hsa-miR-216b-3p, hsa-miR-6848-3p, hsa-miR-1236-3p, hsa-miR-4650-5p, hsa-miR-1343-5p, hsa-miR-6746-5p, hsa-miR-4533, hsa-miR-616-3p, hsa-miR-3122, hsa-miR-4499, hsa-miR-6731-5p,
hsa-miR-548h-3p, hsa-miR-7856-5p, hsa-miR-1271-3p, hsa-miR-197-3p, hsa-miR-589-3p, hsa-miR-4776-5p, hsa-miR-5009-5p, hsa-miR-5189-5p, hsa-miR-192-3p, hsa-miR-10a-5p, hsa-miR-4715-5p, hsa-miR-6828-5p, hsa-miR-6733-3p, hsa-miR-1238-5p, hsa-miR-1269b, hsa-miR-5589-5p, hsa-miR-4476, hsa-miR-4515, hsa-miR-4270, hsa-miR-6827-5p, hsa-miR-125b-5p, hsa-miR-371b-5p, hsa-miR-6763-5p, hsa-miR-6832-5p, hsa-miR-4430,
hsa-miR-147a, hsa-miR-106a-3p, hsa-miR-3938, hsa-miR-6781-3p, hsa-miR-4684-3p, hsa-miR-4510, hsa-miR-4257, hsa-miR-548b-5p, hsa-miR-1275, hsa-miR-6867-5p, hsa-miR-7-2-3p, hsa-miR-4494, hsa-miR-1321, hsa-miR-4749-5p, hsa-miR-4730, hsa-miR-504-5p, hsa-miR-6511a-5p, hsa-miR-4493, hsa-miR-3161, hsa-miR-218-5p, hsa-miR-24-3p, hsa-miR-16-5p, hsa-miR-142-3p, hsa-miR-6499-3p, hsa-miR-593-3p,
hsa-miR-5685, hsa-miR-4310, hsa-miR-187-5p, hsa-miR-4667-3p, hsa-miR-1258, hsa-miR-892c-5p, hsa-miR-107, hsa-miR-4740-3p, hsa-miR-5703, hsa-miR-6859-5p, hsa-miR-424-5p, hsa-miR-4741, hsa-miR-5701, hsa-miR-3157-5p, hsa-miR-550b-2-5p, hsa-miR-4469, hsa-miR-6808-5p, hsa-miR-6829-3p, hsa-miR-4668-5p, hsa-miR-503-5p, hsa-miR-1289, hsa-miR-670-5p, hsa-miR-548k, hsa-miR-6766-5p, hsa-miR-499b-3p,
hsa-miR-6787-3p, hsa-miR-502-5p, hsa-miR-3168, hsa-miR-4438, hsa-miR-942-5p, hsa-miR-4659a-5p, hsa-miR-550a-3-5p, hsa-let-7a-2-3p, hsa-miR-3186-5p, hsa-miR-4301, hsa-miR-558, hsa-miR-200c-3p, hsa-miR-4701-3p, hsa-miR-3973, hsa-miR-1288-3p, hsa-miR-1827, hsa-miR-519b-3p, hsa-miR-5580-5p, hsa-miR-939-5p, hsa-miR-1976, hsa-miR-4633-5p, hsa-miR-219b-3p, hsa-miR-561-3p, hsa-miR-548o-5p, hsa-miR-500b-3p,
hsa-miR-4531, hsa-miR-3116, hsa-miR-6815-3p, hsa-miR-6090, hsa-miR-4659b-5p, hsa-miR-1245b-3p, hsa-miR-1297, hsa-miR-4697-5p, hsa-miR-6501-5p, hsa-miR-5582-3p, hsa-miR-675-3p, hsa-miR-7108-5p, hsa-miR-506-3p, hsa-miR-598-3p, hsa-miR-3155b, hsa-miR-5197-3p, hsa-miR-6894-3p, hsa-miR-3150b-3p, hsa-miR-410-3p, hsa-miR-6508-3p, hsa-miR-143-5p, hsa-miR-5787, hsa-miR-451b, hsa-miR-3976, hsa-miR-9500,
hsa-miR-5696, hsa-miR-4652-3p, hsa-miR-596, hsa-miR-297, hsa-miR-6506-5p, hsa-miR-500a-3p, hsa-miR-622, hsa-miR-661, hsa-miR-615-5p, hsa-miR-302b-3p, hsa-miR-888-5p, hsa-miR-133b, hsa-miR-657, hsa-miR-650, hsa-miR-2115-3p, hsa-miR-548av-5p, hsa-miR-8068, hsa-miR-3659, hsa-miR-192-5p, hsa-miR-5197-5p, hsa-miR-3120-5p, hsa-miR-202-5p, hsa-miR-6880-5p, hsa-let-7d-5p, hsa-miR-1255a,
hsa-miR-873-5p, hsa-miR-4477b, hsa-miR-1252-3p, hsa-miR-8070, hsa-miR-3622a-5p, hsa-miR-6890-5p, hsa-miR-3922-3p, hsa-miR-6864-3p, hsa-miR-215-5p, hsa-miR-6792-3p, hsa-miR-559, hsa-miR-548au-5p, hsa-miR-2277-3p, hsa-miR-3666, hsa-let-7i-5p, hsa-let-7g-3p, hsa-miR-664a-5p, hsa-miR-524-3p, hsa-miR-329-3p, hsa-miR-6798-5p, hsa-miR-3916, hsa-miR-7847-3p, hsa-miR-3194-3p, hsa-miR-4324, hsa-miR-3943,
hsa-miR-4485-3p, hsa-miR-4783-5p, hsa-miR-150-5p, hsa-miR-6073, hsa-miR-548as-3p, hsa-miR-4687-5p, hsa-miR-3606-5p, hsa-miR-4756-5p, hsa-miR-1200, hsa-miR-4303, hsa-miR-652-3p, hsa-miR-23a-3p, hsa-miR-26a-5p, hsa-miR-5193, hsa-miR-6771-5p, hsa-miR-7151-3p, hsa-miR-548as-5p, hsa-miR-548av-3p, hsa-miR-183-5p, hsa-miR-1224-3p, hsa-miR-4703-5p, hsa-miR-1245b-5p, hsa-miR-4760-3p, hsa-miR-4446-5p, hsa-miR-548w,
hsa-miR-5697, hsa-miR-489-3p, hsa-miR-6133, hsa-miR-5582-5p, hsa-miR-548ar-5p, hsa-miR-6079, hsa-miR-128-1-5p, hsa-miR-4279, hsa-miR-548c-5p, hsa-miR-510-5p, hsa-miR-4778-3p, hsa-miR-6855-3p, hsa-miR-4701-5p, hsa-miR-6830-3p, hsa-miR-6876-5p, hsa-miR-4794, hsa-miR-5699-3p, hsa-miR-548h-5p, hsa-miR-4492, hsa-miR-6744-3p, hsa-miR-6852-5p, hsa-miR-3605-5p, hsa-miR-219a-1-3p, hsa-miR-3153, hsa-miR-6837-5p,
hsa-miR-1299, hsa-miR-221-3p, hsa-miR-599, hsa-miR-4728-5p, hsa-miR-4659a-3p, hsa-miR-335-5p, hsa-miR-4421, hsa-miR-762, hsa-miR-4780, hsa-miR-342-3p, hsa-miR-19b-3p, hsa-miR-4537, hsa-miR-378a-5p, hsa-miR-5003-3p, hsa-miR-27a-5p
